SGC-PIKFYVE-1
Homo sapiens, Probes & Drugs

Targets (15):
- AURKB (aurora kinase B): biochemical pActivity 5.85
- CLK1 (CDC like kinase 1): biochemical pActivity 6.38
- CLK2 (CDC like kinase 2): biochemical pActivity 6.54
- CLK4 (CDC like kinase 4): biochemical pActivity 6.36
- DYRK1A (dual specificity tyrosine phosphorylation regulated kinase 1A): biochemical pActivity 5.69
- DYRK1B (dual specificity tyrosine phosphorylation regulated kinase 1B): biochemical pActivity 6.42
- HASPIN (histone H3 associated protein kinase): biochemical pActivity 5.85
- IRAK4 (interleukin 1 receptor associated kinase 4): biochemical pActivity 5.35
- MAP3K19 (mitogen-activated protein kinase kinase kinase 19): biochemical pActivity 5.4
- MAP4K5 (mitogen-activated protein kinase kinase kinase kinase 5): biochemical pActivity 7.05
- MYLK (myosin light chain kinase): cellular pActivity 6.58
- MYLK4 (myosin light chain kinase family member 4): inhibitor; biochemical pActivity 6.58; cellular pActivity 6.57
- PIKFYVE (phosphoinositide kinase, FYVE-type zinc finger containing): inhibitor; biochemical pActivity 8.28; cellular pActivity 8.28
- PIP4K2C (phosphatidylinositol-5-phosphate 4-kinase type 2 gamma): biochemical pActivity 5.72
- STK16 (serine/threonine kinase 16): biochemical pActivity 6.25
